# Helminthiasis

Organism: Homo sapiens
Source: Enrichr library Rare Diseases AutoRIF ARCHS4 Predictions
Set type: genes associated with a disease
Resource: https://amp.pharm.mssm.edu/geneshot/

Genes (200):
ABCD1 ACP2 ACSL1 ADORA2A AMPD3 ANAPC2 ANXA11 AP5B1 AP5Z1 APH1A APOC1 APOC4-APOC2 ARAP1 ARHGEF11 ARHGEF2 ASGR2 ATF5 BCL3 C1QA C1QC C2 CAPZB CCR1 CCR5 CCRL2
CD14 CD163 CD274 CD4 CD68 CEBPB CH507-9B2.1 CHMP4B CLCN7 CMTR1 CREG1 CSK CTDSP1 CTSB CTSD CTSH CTSZ CYBA CYP27A1 CYTH1 DHX58 DNM2 DPP7 EFHD2 EHBP1L1
EHD1 ELF4 ELL EMILIN2 EML3 EPOP FBRS FCGRT FLVCR2 FOSL2 FURIN GAA GAK GBP2 GNAI2 GPR84 GRAMD1A GRINA GRN HCK HELZ2 HLA-A ICAM1 IER3 IFI30
IFNGR2 IKBKG IL10RA IL13RA1 IL1RN IL4R IRF5 ISY1-RAB43 KHNYN LAMP1 LAP3 LAPTM5 LGALS9 LILRB2 LILRB4 LITAF LRP10 MAN2B1 MAP2K3 MAP3K11 MAPKAPK2 METRNL MGAT1 MMP19 MOB3C
MOGS MSC MVP MYO1G MYO9B NAGLU NCF2 NFKB1 NFKB2 NFKBIE NINJ1 NOD2 NUCB1 OGFR OSCAR PACSIN2 PARP10 PARP12 PFKFB3 PI4K2B PIK3AP1 PIK3R5 PILRA PIM3 PLAUR
PLEKHM2 PLEKHO2 PNPLA6 PPIF PPP1R18 PPP6R1 PRKCD PSAP PTPN1 RAB20 RAB35 RAB5C RAB7B RAPGEF1 RELB RHOG RIPK1 RNF19B RPS6KA1 RXRA SBNO2 SDF4 SEPTIN9 SH3BP1 SIGLEC1
SIGLEC9 SIRPA SLAMF7 SLC15A3 SLC2A6 SLC38A10 SLC43A3 SLC66A2 SOCS3 SPHK1 SPI1 SPSB1 SQOR SRC STAB1 STAT6 STK40 STX11 STXBP2 SZRD1 TAP1 TBC1D2B TCIRG1 TFE3 TGFB1
THEMIS2 TICAM1 TLN1 TMBIM1 TMEM127 TMEM259 TNFAIP2 TNFRSF14 TNFRSF1B TNIP1 TOM1 TRAF1 TRIM25 TRIP10 TYK2 TYMP UNC93B1 UPF1 USF2 VASP WDR1 WDR81 ZC3H12A ZDHHC5 ZNF710
